Transcription factor: ZNF543 (zinc finger protein 543)
Species: Homo sapiens
Database: ChEA3 tissue library, other lower GI
Content: genes co-expressed with the factor in samples of this tissue

Co-expressed genes (300):
RLF, ZNF805, ZFP30, TOGARAM1, RBM12B, CREB1, ZNF484, G2E3, ZNF627, ZNF644, ZNF614, SP4, ZNF780B, EPB41L5, TRIM23, ZBTB44, PTBP2, EML5, ALG10B, ZNF148, NUP133, N4BP2, PUS7L, DCP2, TBL1XR1,
ATF7IP, UBE3A, ZNF594, LNPEP, LIN7C, AEBP2, SMAD5, MIB1, ATAD2B, SNX13, PTPN4, ZNF772, ZNF678, ZBTB37, ZNF17, RNGTT, ZNF441, CCDC83, GTF3C3, CCSAP, RIF1, MRPS30, POU2F1, CCDC88A, PPIP5K2,
ZNF510, TTBK2, RC3H1, NHLRC2, DNAJB14, NPAT, PIAS2, ZNF638, CHML, MCM9, KLHL15, SMARCAD1, PPP6R3, RICTOR, DENND6A, MORC3, ZNF141, MED13, ATP7A, ZBTB41, KLHL28, NAALADL2, CASD1, NAB1, HYCC2,
PHF20L1, SENP6, ARL5B, AQR, RO60, ZNF736, ZZZ3, BRWD1, ZDHHC21, ZNF776, RBAK, ZNF254, GPATCH2L, USP6NL, RLIM, BAG4, RP11-536C10.3, BRWD3, ZNF808, ZNF417, RNF2, CENPI, PHIP, ARL5A, ARID2,
ZNF816, ZBTB11, ZNF28, DPY19L4, TET1, USP33, PTAR1, INO80D, ZNF12, TMF1, CHD1, PGGT1B, ZNF451, GNB4, SMAD4, TMTC3, KNTC1, HCFC2, PYGO1, MATR3, SPAST, SMIM13, ZNF721, UBA6, BRAF,
HECTD2, ZNF43, STAG2, PWWP2A, ARHGAP5, CCNT1, ZNF81, LTN1, HAUS6, LRIG2, DNA2, WDR7, STXBP4, DICER1, ZNF518B, SP3, ZNF780A, ACVR2B, PGAP1, CACNB4, SMCHD1, ZNF493, LIN54, C9orf72, DMXL1,
UHRF2, TAOK1, RPRD1A, ARHGAP19, GRPEL2, WDR89, MON2, TMEM184C, ACVR2A, MFAP3, GABPA, USP37, PIK3C2A, ZNF322, CAND1, NRIP1, ALKBH8, ARHGAP42, PIGN, LIFR, POT1, BBS9, WRN, POLA1, FBXL4,
ZNF124, ATF2, ZNF354C, AGTPBP1, CLASP2, GUSBP1, SAMTOR, LATS1, ZNF280D, DZIP3, SLC25A32, RAPGEF6, ACAP2, SLC35F5, STXBP5, TOPBP1, LCOR, REST, STAG1, HACE1, MAP3K1, MIER3, YOD1, ZNF91, RGPD6,
MRPL42, PIK3C3, KLHL11, SCAF11, VPS54, TAS2R19, ORC2, CTDSPL2, ZFAND4, RTTN, MKLN1, ZMYM2, RBM27, PEX1, RNF169, HFM1, ZNF184, ZNF229, ZGRF1, ZNF564, KANSL1L, ZNF140, LRP6, ZNF197, ZNF112,
CPSF6, PARP8, PTPRG, RBBP9, TAS2R31, UBR1, RP11-1023L17.1, SMARCA5, PPP1R12A, PRDM5, PAXBP1, IPO11, ZFX, ZNF260, RBM26, OSBPL8, ZNF782, CPSF2, PCM1, NEDD1, WDR36, LCORL, INTS2, XPO4, G3BP1,
SOCS4, MOB1A, CHIC1, ZNF256, CEP85L, NUP58, ZBED8, RAB11FIP2, PHC3, ZNF615, PHF3, ZNF480, LRRC58, WAPL, SKIC3, OR11A1, TRIM33, PDE7A, ERCC6L2, ZDHHC20, MBOAT1, C21orf91, CNOT6L, TMEM33, RASA1,
ANGEL2, SPRED1, RBL1, BCLAF1, IFT70A, TMEM168, RGPD8, FPGT-TNNI3K, TRIP11, SLC30A7, ZNF587B, ZNF235, ADGRL3, AC073052.1, OTULIN, ZFP62, ZNF107, ZMYM1, VCPIP1, ZMYM4, CSNK1A1, NSD3, ZNF658B, GRIN3A, XPO1
